# melena

Organism: Mus musculus
Source: Mouse Genome Informatics, Mammalian Phenotype annotations of single-gene genotypes

dark colored, foul-smelling feces due to the presence of blood

Genes whose perturbation gives this phenotype (7):
- Ace2 (angiotensin converting enzyme 2): Ace2<em1Cya>/Y PMID:33097186
- Apc (APC, WNT signaling pathway regulator): Apc<Min>/Apc<+> PMID:2296722
- Foxp3 (forkhead box P3): Foxp3<sf>/Y PMID:2320565
- Hoxa11os (homeobox A11, opposite strand): Hoxa11os<em1Kaf>/Hoxa11os<em1Kaf> PMID:37494932
- Misp (mitotic spindle positioning): Misp<em2Nsas>/Misp<em2Nsas> PMID:36596561
- Muc2 (mucin 2): Muc2<wnn>/Muc2<wnn> PMID:18318598; Muc2<eey>/Muc2<eey> PMID:18318598
- Vwf (Von Willebrand factor): Vwf<tm1Wgr>/Vwf<tm1Wgr> PMID:9689113

Identifier: MP:0003292
Synonyms: blood in faeces; blood in feces; bloody stool; melanorhhagia; melanorrhea
Parent terms: is a abnormal feces composition
